Organism: Rattus norvegicus
Source: Gene Ontology annotations
Aspect: biological process
Evidence codes: IBA biological aspect of ancestor; ISO sequence orthology; ISS sequence or structural similarity

Genes annotated directly (3):
- Cd14 (CD14 molecule): involved in, ISS; ISO
- Tlr1 (toll-like receptor 1): acts upstream of or within, ISO | involved in, IBA; ISO
- Tlr2 (toll-like receptor 2): acts upstream of or within, ISO | involved in, ISO

GO term: cellular response to triacyl bacterial lipopeptide
Any process that results in a change in state or activity of a cell (in terms of movement, secretion, enzyme production, gene expression, etc.) as a result of a triacylated bacterial lipopeptide stimulus.
Identifier: GO:0071727
Synonyms: cellular response to triacylated bacterial lipoprotein
Parent terms: is a cellular response to bacterial lipopeptide; is a response to triacyl bacterial lipopeptide
